Familial renal cell carcinoma
Homo sapiens, Enrichr library Rare Diseases AutoRIF ARCHS4 Predictions

Set type: genes associated with a disease
Resource: https://amp.pharm.mssm.edu/geneshot/

Genes (200):
NPLOC4, INCENP, SLC1A5, IPO5, MYBBP1A, ANAPC1, EIF4G1, NEMP1, UHMK1, SENP3, LRRC59, HEATR1, RACGAP1, URB1, TEAD1, PRKDC, ABCE1, POFUT1, MCM4, VDAC1, CCT5, POM121, HIRA, ARHGAP11A, NUP205,
KIFC1, MKI67, YBX1, HNRNPUL1, PRPF8, UBAP2L, CALR, SSRP1, SYNCRIP, ARCN1, PANK3, GATAD2A, USP24, SUPT6H, TRRAP, RCC1, HDLBP, IPO7, TMED5, RFWD3, CDK2, HNRNPL, U2AF2, MFN2, EPRS1,
PTPN11, DHX9, TASOR2, SRCAP, ARFGEF2, MLEC, URB2, SF3B3, SND1, XPO1, SMC1A, CLPTM1L, PRC1, SLC7A1, PRRC2A, MYBL2, NOLC1, TARS1, ESPL1, EIF3B, SERBP1, CCNA2, SPAG5, STIP1, TMPO,
MTHFD1, DDI2, SRSF1, FAM120A, EIF4B, PES1, NCAPG2, GCN1, PABPC4, EIF3A, ATAD3A, TPX2, KPNB1, TFDP1, LRPPRC, DARS2, ILF3, NUP98, AHCY, HNRNPU, SEC61A1, GSPT1, MCM3AP, ADIPOR2, NSUN2,
WDR5, ICMT, SEC16A, TRIP12, NCAPD3, ZFP91, ANKRD52, BTBD1, CNOT1, TTLL12, PTBP1, SHMT2, LARP1, POLR1A, LMNB2, RRP1B, HNRNPF, EEF2, TICRR, VARS1, NAA50, ECPAS, GART, SHMT1, HASPIN,
LARP4, UGGT1, CCT3, NCAPD2, EXO1, CCT6A, IQGAP3, IARS1, ZDHHC5, NUP153, SMC4, POLE, NUP188, STT3B, OSBP, MED13, HUWE1, ACLY, FOXM1, BCOR, NOP14, G3BP1, AK2, HDGF, TOPBP1,
CANX, AHCTF1, ATAD2, ETF1, DHX37, CAPRIN1, HSPA9, BLTP2, CERS2, TRAP1, SMG5, RCC2, UBR4, CAD, UBA2, IARS2, AFG3L2, KDM5C, FANCI, NOP9, GTF3C1, LMNB1, DDB1, GARS1, MCM2,
RAD23B, UBE3C, NOC2L, ALYREF, CKAP5, CLTC, SLC39A7, WDR3, SETD7, KMT5A, XPO5, ICE1, LONP1, CCDC47, KHSRP, GANAB, ASCC3, XPOT, CLUH, TM9SF3, PIP5K1A, HCFC1, PDS5A, DDX21, SLC4A2
